Organism: Drosophila melanogaster
Source: Gene Ontology annotations
Aspect: molecular function
Evidence codes: IDA direct assay; IGI genetic interaction; IMP mutant phenotype

Genes annotated directly (3):
- ppk (pickpocket): enables, IMP PMID:23033486
- ppk19 (pickpocket 19): enables, IDA (part of detection of chemical stimulus involved in sensory perception of pain) PMID:36319833
- ppk30 (pickpocket 30): enables, IGI with ppk19 (part of detection of chemical stimulus involved in sensory perception of pain) PMID:36319833

Further genes annotated to more specific terms (6):
alka CG6927 pHCl-1 pHCl-2 Recs1 SecCl

GO term: pH-gated monoatomic ion channel activity
Enables the transmembrane transfer of an inorganic ion by a channel that opens in response to a change in proton concentration (pH).
Identifier: GO:0160128
Synonyms: proton-gated ion channel activity
Parent terms: is a ligand-gated monoatomic ion channel activity
Child terms with annotated genes: pH-gated chloride channel activity (5); pH-gated sodium channel activity (1); pH-gated calcium channel activity (1)
